# intracellular water homeostasis

Organism: Macaca mulatta
Source: Gene Ontology annotations
Aspect: biological process
Evidence codes: IBA biological aspect of ancestor; IEA electronic annotation

A homeostatic process involved in the maintenance of a steady state level of water within a cell.

Genes annotated directly (4):
- AQP11 (aquaporin 11): involved in, IBA; IEA
- AQP12 (aquaporin 12): involved in, IBA
- AQP4 (aquaporin 4): involved in, IEA
- CLN3 (CLN3 lysosomal/endosomal transmembrane protein, battenin): involved in, IEA

Identifier: GO:0009992
Synonyms: cellular water homeostasis
Parent terms: is a cell volume homeostasis; is a intracellular chemical homeostasis
